EGFR -> AP-1/CREB/ELK/SRF/MYC Signaling
Homo sapiens, Enrichr library Elsevier Pathway Collection

Set type: genes taking part in a curated pathway
Resource: http://www.transgene.ru/disease-pathways/

Genes (49):
AREG, BTC, CDC42, CREB1, EGF, EGFR, ELK1, ELK4, EREG, FOS, GAB1, GRB2, HBEGF, ITPR1, JUN, MAP2K1, MAP2K2, MAP2K3, MAP2K4, MAP2K6, MAP2K7, MAP3K1, MAP3K11, MAPK1, MAPK10,
MAPK14, MAPK3, MAPK8, MAPK9, MAPKAPK2, MAPKAPK3, MYC, NRG1, NRG3, PAK1, PDPK1, PLCG1, PTK2B, RAC1, RAF1, RASGRF1, RASGRP1, RPS6KA5, SHC1, SOS1, SRC, SRF, TGFA, VAV2
